# ovulatory

Organism: Homo sapiens
Source: Harmonizome dataset GeneRIF Biological Term Annotations
Set type: biological term
Association: gene-biological term associations from literature-supported statements describing functions of genes
Measurement: association by literature curation

Genes (18):
- ADIPOQ (adiponectin, C1Q and collagen domain containing)
- AMH (anti-Mullerian hormone)
- CCL2 (C-C motif chemokine ligand 2)
- CCR2 (C-C motif chemokine receptor 2)
- CGB5 (chorionic gonadotropin subunit beta 5)
- COMT (catechol-O-methyltransferase)
- CRP (C-reactive protein)
- CSF3 (colony stimulating factor 3)
- CYP19A1 (cytochrome P450 family 19 subfamily A member 1)
- HLA-G (major histocompatibility complex, class I, G)
- INHA (inhibin subunit alpha)
- INHBB (inhibin subunit beta B)
- LEPQTL1 (Leptin, serum levels of)
- MMP9 (matrix metallopeptidase 9)
- PGRMC1 (progesterone receptor membrane component 1)
- STK11 (serine/threonine kinase 11)
- TIMP2 (TIMP metallopeptidase inhibitor 2)
- WT1 (WT1 transcription factor)
